Organism: Homo sapiens
Source: Harmonizome dataset DISEASES Curated Gene-Disease Association Evidence Scores
Set type: disease
Association: gene-disease associations by integrating evidence from manual literature curation
Measurement: association by literature curation

Genes (7):
IDH1 CALR MPL IDH2 THPO TET2 JAK2

Set: hematologic cancer
An immune system cancer located_in the hematological system that is characterized by uncontrolled cellular proliferation in blood, bone marrow and lymph nodes. (Human Disease Ontology, DOID_2531)
